STX19 (Homo sapiens): relations recorded in curated interaction databases

STX19 interacts with A2M (IntAct) [PMID 32814053]; ABI2 (IntAct/BioGRID) [PMID 32296183]; CHAT (IntAct) [PMID 32814053]; DNM2 (IntAct) [PMID 32814053]; FGFR3 (IntAct) [PMID 32814053]; GSN (IntAct) [PMID 32814053]; H2AC21 (BioGRID) [PMID 26186194]; HRAS (IntAct) [PMID 32814053]; KDM1A (IntAct/BioGRID) [PMID 23455924]; KLF11 (IntAct) [PMID 32814053]; NAPB (IntAct/BioGRID) [PMID 32296183]; NUP58 (IntAct) [PMID 32814053]; PRKAB2 (IntAct/BioGRID) [PMID 24722188, 25416956]; PRMT3 (IntAct/BioGRID) [PMID 26186194, 28514442, 33961781]; SCNM1 (IntAct/BioGRID) [PMID 32296183]; SNAP23 (IntAct/BioGRID) [PMID 26186194, 28514442, 33961781]; SNAP25 (IntAct/BioGRID) [PMID 32296183]; SPRED1 (IntAct) [PMID 32814053]; STXBP1 (IntAct/BioGRID) [PMID 25416956, 25910212, 26186194, 28514442, 32296183, 33961781]; STXBP2 (IntAct/BioGRID) [PMID 26186194, 28514442, 33961781]; STXBP5 (IntAct/BioGRID) [PMID 26186194, 28514442, 33961781]; STXBP5L (IntAct/BioGRID) [PMID 26186194, 28514442, 33961781]; SUFU (IntAct/BioGRID) [PMID 32296183]; SULT1A2 (IntAct/BioGRID) [PMID 26186194, 28514442, 33961781]; SUV39H1 (IntAct/BioGRID) [PMID 23455924].
STX19 interacts with SYCE1 (IntAct/BioGRID) [PMID 25416956]; TBK1 (IntAct/BioGRID) [PMID 26186194, 28514442, 33961781]; TP53RK (BioGRID) [PMID 26186194]; TRIM9 (IntAct/BioGRID) [PMID 26186194, 28514442, 33961781]; VAMP2 (IntAct/BioGRID) [PMID 26186194, 28514442, 33961781]; VAMP3 (IntAct/BioGRID) [PMID 26186194, 28514442, 33961781]; VAMP8 (IntAct/BioGRID) [PMID 26186194, 28514442, 33961781]; ZNF277 (IntAct/BioGRID) [PMID 26186194, 28514442, 33961781]; ZNF330 (IntAct/BioGRID) [PMID 32296183]; ZWINT (IntAct/BioGRID) [PMID 28514442, 33961781].